PMC6757061-41598 2019 50140 MOESM2 ESM.xlsx-UP - FC PALBOCILIP Vs DMSO-Unnamed 5
Homo sapiens, Enrichr library Rummagene signatures

Study: PMC6757061
Set type: gene sets mined from supplementary tables of open-access papers
Resource: https://rummagene.com/

Labelled up (1074):
ABAT, ABCA1, ABCC3, ABCC6, ABHD3, ABLIM2, ACAT2, ACKR5, ACOT9, ACOXL, ADAMTS14, ADAMTS9, ADAMTSL4, ADGRD1, ADGRF5, ADGRV1, ADM2, AFAP1L1, AFDN, AHNAK2, AK9, AKR1B10, AKR1B15, AKR1C1, AKR1C2,
AKR1C3, AKR1C4, ALDH3A1, ALS2, AMT, ANGPTL4, ANKHD1, ANKHD1-EIF4EBP3, ANKRA2, ANLN, ANP32E, ANXA11, APC2, APEX1, APLN, APOBEC3B, APOBEC3D, APOBEC3F, APOBEC3G, APOBEC3H, APOE, AQP1, ARC, ARG2, ARHGAP11A,
ARHGAP19, ARHGAP27, ARHGAP4, ARHGEF16, ARHGEF37, ARHGEF39, ARIH1, ARL3, ARMH1, ARMH4, ARPIN, ARRDC3, ARRDC4, ARSG, ARSI, ARTN, ASF1B, ASIC1, ASPM, ASRGL1, ASS1, ATAD2, ATAD5, ATP23, ATP7A,
ATP7B, ATXN1, AURKA, B4GALNT1, BARD1, BATF3, BBOF1, BBS1, BCKDHA, BCKDHB, BCL2, BCLAF3, BIRC5, BLM, BLZF1, BORA, BPHL, BRI3, BRIP1, BTG3, BTN2A1, BTN2A2, BTN2A3P, BUB1, BUB1B,
BUB3, C1RL, C1S, C3, CA2, CABLES2, CACNA2D1, CACYBP, CALCOCO1, CALML4, CARD9, CARF, CASTOR1, CATSPER1, CATSPERE, CBX2, CCBE1, CCDC169-SOHLH2, CCDC191, CCDC34, CCL18, CCL2, CCL20, CCL3, CCL3L1,
CCL3L3, CCN5, CCNA2, CCNB1, CCNB2, CCND2, CCNE2, CCNG2, CCNL2, CCP110, CD59, CD83, CDAN1, CDC25A, CDC25C, CDC45, CDC6, CDC7, CDCA2, CDCA3, CDCA5, CDCA7, CDCA7L, CDCA8, CDH18,
CDH3, CDK1, CDK2, CDKL5, CDKN2C, CDKN2D, CDKN3, CDT1, CEACAM1, CEACAM21, CEACAM5, CEACAM6, CEACAM7, CENPA, CENPE, CENPF, CENPH, CENPI, CENPK, CENPM, CENPN, CENPO, CENPQ, CENPU, CENPW,
CEP152, CEP55, CEP57, CEP85, CERCAM, CFAP251, CFAP300, CFAP70, CFLAR, CFP, CGN, CHAC1, CHAF1A, CHAF1B, CHEK1, CHN2, CHPF, CHRFAM7A, CHRNA5, CHRNA7, CHTF18, CHURC1, CIITA, CIT, CITED2,
CKAP2, CLDN1, CLIP4, CLSPN, CLSTN3, CNTNAP3, CNTNAP3B, CNTNAP3C, CNTRL, COBLL1, COCH, COL20A1, COL4A5, COL4A6, COPZ2, CPA4, CPD, CPEB2, CPLANE1, CPNE7, CPQ, CRABP2, CRAT, CREBRF, CRTAM,
CSF1R, CSGALNACT1, CSRP2, CST3, CSTF2, CT47A1, CT47A10, CT47A11, CT47A12, CT47A2, CT47A3, CT47A4, CT47A5, CT47A6, CT47A7, CT47A8, CT47A9, CT47B1, CT47C1, CTCF, CTDSPL2, CTF1, CTPS1, CTSL, CTSO,
CTSV, CXCL10, CXCL11, CXCL16, CYB561D2, CYBA, CYLD, CYP1B1, CYREN, CYTH4, DBNL, DCBLD2, DDB2, DDX11, DDX11L8, DDX12P, DDX39A, DDX55, DEFB4A, DEFB4B, DEK, DENND5B, DENND6B, DEPDC1, DEPDC1B,
DHFR, DHFR2, DHRS13, DHRS2, DHX9, DIP2A, DIRAS1, DLGAP5, DLX1, DNAH12, DNAH14, DNAH5, DNAJC16, DNAJC9, DNASE1L1, DNHD1, DNMT3B, DOCK10, DOCK2, DSCC1, DSN1, DTL, DTWD1, DUT, DYNC2I1,
DYNC2I2, DYNLRB2, E2F1, E2F2, E2F8, EAF2, ECM1, ECPAS, EEF1AKMT2, EEF2KMT, EEIG1, EFHB, EIF2B5, ELP6, EMC9, EME2, EMG1, EMP2, ENO2, ENTPD2, ENTPD3, ERC2, ERCC4, ERCC6L, ERICH2,
ERMAP, ESCO2, ESPL1, EVC, EVI2A, EXO1, EXOC6B, EXOSC2, EXOSC8, EXOSC9, EZH2, F13A1, F2RL2, FAHD1, FAM110A, FAM111A, FAM117A, FAM228B, FAM234A, FAM24A, FAM24B, FAM86B1, FAM86B2, FANCA, FANCD2,
FANCG, FANCI, FAXDC2, FBRSL1, FBXL20, FBXO2, FBXO32, FBXO36, FBXO43, FBXO5, FBXW10, FBXW10B, FEN1, FGD4, FGFBP1, FKBP5, FKBP7, FMO5, FMOD, FN1, FOSB, FOXM1, FRRS1, FUBP1, FUCA1,
GAA, GABARAPL1, GABARAPL3, GABPB1, GARIN5A, GARNL3, GAS2L3, GASK1B, GCH1, GGPS1, GINS1, GINS2, GINS3, GM2A, GMFG, GMNN, GNL1, GOLGB1, GPNMB, GPR137C, GPR155, GPR35, GPRASP1, GPSM1, GRN,
GTF2IRD2, GTF2IRD2B, GTSE1, H1-0, H1-3, H1-4, H2AC12, H2AC20, H2AC4, H2AC7, H2AC8, H2AX, H2AZ1, H2AZ2, H2BC11, H3C13, H3C14, H3C15, H3C2, H4C1, H4C11, H4C12, H4C13, H4C14, H4C15,
H4C16, H4C2, H4C3, H4C4, H4C5, H4C6, H4C8, H4C9, HASPIN, HAUS1, HAUS2, HAUS5, HAUS8, HBG1, HBG2, HDAC9, HDGFL3, HELLS, HES5, HID1, HIRIP3, HJURP, HLA-DMA, HLA-DMB, HLA-DOA,
HLA-DQA1, HLA-DQA2, HLA-DQB1, HLA-DQB2, HLA-DRA, HLA-DRB1, HLA-DRB3, HLA-DRB4, HLA-DRB5, HMCES, HMGB2, HMGB3, HMGN2, HMMR, HNRNPA2B1, HNRNPD, HNRNPDL, HNRNPH1, HNRNPH3, HPDL, HPS1, HPSE, HSPA2, HSPG2, ICAM5,
ID4, IDO1, IDUA, IFITM10, IFNLR1, IFT43, IGFBPL1, IGIP, IL11, IL1A, IL1B, IL1RN, IL6, ILF3, INAVA, INHBA, IQCN, IQGAP3, IQSEC2, ISOC1, ITGB8, ITIH4, JADE1, JAK3, JCAD,
JPH1, KAZALD1, KCNK12, KCTD21, KCTD4, KCTD9, KDELR3, KDM5B, KHDC1, KHDC1L, KIF11, KIF14, KIF15, KIF20A, KIF20B, KIF23, KIF2C, KIF4A, KIF4B, KIFC1, KLHDC1, KLHDC9, KLHL24, KLK1, KLRC1,
KLRC4, KNL1, KNSTRN, KNTC1, KRT33A, KRT39, KRT86, KRTAP19-1, KRTAP19-3, KRTAP19-5, KRTAP19-6, KRTAP3-1, L3MBTL1, LACC1, LAT2, LBR, LDAF1, LEF1, LGALS9, LGALS9B, LGALS9C, LIG1, LIPA, LMNB1, LMNTD2,
LOXL3, LOXL4, LRR1, LRRC20, LRRC24, LRRC26, LRRC34, LRRC56, LRRC73, LRRC75A, LSS, LURAP1L, LY6K, LY75, LY75-CD302, LY96, LYPD1, LYRM9, LZTS1, MAN2A2, MANBA, MANSC1, MAP1LC3B, MAP1LC3B2, MAPT,
MAST1, MASTL, MBOAT1, MCM10, MCM2, MCM3, MCM4, MCM5, MCM6, MCM7, MCM8, MCOLN3, MCUB, MDFIC, MDK, MEF2D, MEGF6, MEGF8, MELK, MELTF, METTL21A, METTL22, MIA3, MIEF1, MIMS2,
MINDY4, MIOX, MIS18A, MKI67, MMAA, MMP1, MMP24, MMP3, MMS22L, MND1, MNS1, MOXD1, MRAS, MRM2, MRNIP, MSANTD3, MSH2, MT-ND6, MT1X, MT2A, MXD3, MXD4, MXI1, MYB, MYBL2,
MYLK2, MYLK4, MYO19, N4BP2L2, NASP, NAT10, NCAPD2, NCAPG, NCAPH2, NCS1, NDC80, NDUFC2, NDUFC2-KCTD14, NECTIN1, NEK10, NEK2, NEK6, NES, NEURL1B, NEURL3, NIBAN1, NLE1, NLRP3, NME5, NMNAT2,
NMRK1, NMU, NOP56, NOTCH3, NOXA1, NPDC1, NR2C2AP, NRBP2, NRG1, NRGN, NRM, NSD2, NSFL1C, NTN5, NTNG2, NUDT21, NUF2, NUP155, NUP62, NUPR1, NUSAP1, NXF3, OAS2, OAS3, OBSL1,
ODAPH, OIP5, OLA1, OPN3, ORAI3, ORC1, OSBPL1A, OSBPL7, OSCP1, OTUD6A, OTULIN, OVGP1, PACS2, PADI1, PAQR6, PARP1, PATL2, PAX8, PBK, PBXIP1, PCDH7, PCDHB10, PCDHB9, PCLAF, PCNA,
PCSK4, PDGFRL, PDLIM3, PEX11B, PEX11G, PFKFB2, PGAP2, PGD, PGF, PHF19, PIF1, PIGZ, PIM1, PIMREG, PKMYT1, PLA2G15, PLA2G4C, PLAT, PLB1, PLCXD1, PLK1, PLXNA3, PMEPA1, PNMA2, PNPLA7,
PNRC1, POC1A, PODNL1, PODXL2, POLA1, POLD3, POLE2, POLQ, PORCN, PPARA, PRC1, PRDM1, PRIM1, PRIM2, PRKAR2B, PRLR, PRR11, PSG1, PSG3, PSG4, PSG6, PSG7, PSG8, PSG9, PSIP1,
PSMC3IP, PSMC5, PSRC1, PTGS2, PTN, PTTG1, PTTG2, PTTG3P, PXMP4, RAB26, RAB38, RAB5B, RABAC1, RACGAP1, RAD1, RAD21, RAD51, RAD51AP1, RAD51B, RAD51C, RAD51D, RAD54L, RANBP1, RASA4, RASA4B,
RASAL3, RASD1, RASL11A, RASSF2, RBBP8, RBL1, RCSD1, RDH10, RDM1, RECQL4, RECQL5, REEP1, REEP6, RFC2, RFC3, RFC4, RFC5, RGS9, RHEBL1, RHOJ, RIBC2, RIMKLB, RIMS2, RMI1, RNASEH2A,
RNASEH2C, RNF207, RNPC3, RPL27A, RPL28, RPRD1A, RPRML, RPS23, RPS29, RPS6KA2, RPS6KA5, RRM1, RRM2, RSAD2, RSPH1, RSPH3, RTEL1, RTKN2, RUMY1, RUMY2, RUMY3, RUMY4, SACK1D, SACS, SANBR,
SAP30, SARDH, SAT1, SAXO6, SCARA3, SCEL, SCG5, SCLY, SCMH1, SDSL, SEC31B, SECTM1, SEL1L3, SELENOM, SELENOT, SERF2, SERTAD4, SEZ6L2, SF3B2, SFMBT1, SFN, SFXN2, SGO1, SGO2, SH3TC2,
SH3YL1, SHANK2, SHCBP1, SHISA3, SHPK, SIAE, SIGLEC15, SIK1, SKA1, SKA3, SKP2, SLC13A3, SLC16A6, SLC17A5, SLC1A1, SLC25A41, SLC26A7, SLC27A1, SLC2A10, SLC2A14, SLC2A3, SLC37A4, SLC46A1, SLC47A1, SLC47A2,
SLC67A1, SLC6A13, SLF1, SLF2, SLFN11, SLFN13, SMC4, SMCO4, SMIM14, SNAI2, SNCAIP, SNX8, SOD3, SOHLH2, SORCS3, SORD, SOST, SP100, SP5, SPACA9, SPAG5, SPC24, SPC25, SPDL1, SPEG,
SPIN4, SPINK1, SPNS2, SPON2, SPTLC3, SRRT, SRSF1, SRSF3, SRSF7, SSPN, SSR1, SSRP1, SSX2IP, ST3GAL5, STAG3, STAT4, STK31, STMN1, SUSD2, SUV39H1, SYNE3, SYT1, SYTL4, TACC3, TACSTD2,
TADA2A, TAF12, TAF5, TAF8, TAF9B, TBC1D31, TCAP, TCEA3, TCF19, TCP11L2, TCTN1, TDRKH, TEDC1, TEDC2, TEX30, TFAP2C, TFF2, TFF3, TFPI, TGM2, THBS3, THRA, THSD4, TICRR, TIPARP,
TIPIN, TJP2, TK1, TKFC, TLCD4, TLR5, TM4SF5, TMEM106B, TMEM106C, TMEM120B, TMEM121, TMEM167B, TMEM200B, TMEM242, TMEM71, TMEM74, TMEM80, TMEM88, TMEM8B, TMEM97, TMIE, TMPO, TMSB4X, TNFRSF25, TNFSF10,
TNFSF15, TNFSF4, TNKS, TNRC6C, TNXA, TNXB, TOE1, TOP2A, TP53INP1, TPCN1, TPP1, TPX2, TRA2B, TRAPPC6A, TRDMT1, TRIM36, TRIM54, TRIM66, TRIM7, TRIOBP, TRMT5, TROAP, TRPC3, TRPM4, TRPV1,
TSACC, TSGA10, TSPAN10, TSPAN33, TST, TTLL1, TUBA3C, TUBA3D, TUBA4A, TUT7, TXNIP, TYMS, U2AF1, UBD, UBE2C, UBE2S, UBE2T, UBR7, UCN, UCN2, UHRF1, UNG, USP1, USP37, USP9X,
VASH2, VASN, VIPR1, VPREB3, VSTM2L, VSX1, VWCE, WASHC2A, WASHC2C, WDHD1, WDR62, WDR76, WDR82, WEE1, WIPF1, WNK2, WWOX, WWTR1, XCL1, XCL2, XK, XRCC2, XRCC3, YPEL2, YPEL4,
YPEL5, YTHDF3, YWHAE, ZBTB1, ZBTB16, ZBTB2, ZBTB20, ZBTB4, ZBTB47, ZDHHC11, ZDHHC11B, ZDHHC8, ZFPM2, ZFYVE28, ZG16B, ZNF367, ZNF488, ZNF511, ZNF623, ZSCAN5A, ZSCAN5B, ZSCAN5C, ZSCAN5DP, ZWINT
